Organism: Homo sapiens
Source: LncTarD

Positively regulated targets (3):
- AKT1 (AKT serine/threonine kinase 1): T-cell acute lymphocytic leukemia, cell proliferation(+);apoptosis process(+); PMID 34746000
- NOTCH4 (notch receptor 4): T-cell acute lymphocytic leukemia, cell proliferation(+);apoptosis process(+); PMID 34746000
- STAT3 (signal transducer and activator of transcription 3): T-cell acute lymphocytic leukemia, cell proliferation(+);apoptosis process(+); PMID 34746000

Regulator (lncRNA or gene): PPM1A-AS
